HBG1 (Homo sapiens): relations recorded in curated interaction databases

HBG1 interacts with APP (BioGRID) [PMID 21832049]; ASXL1 (BioGRID) [PMID 36180891]; ASXL2 (BioGRID) [PMID 36180891]; ASXL3 (BioGRID) [PMID 36180891]; BAG3 (BioGRID) [PMID 23824909]; DPF2 (BioGRID) [PMID 28533407]; ERBB3 (BioGRID) [PMID 24189400]; GABARAPL2 (IntAct/BioGRID) [PMID 17353931]; HBB (IntAct) [PMID 6683087]; HBE1 (BioGRID) [PMID 33961781]; HBG2 (IntAct) [PMID 6683087]; HBZ (IntAct) [PMID 6683087]; ITGA4 (BioGRID) [PMID 22623428]; KAT6A (BioGRID) [PMID 36180891]; KRTAP10-3 (BioGRID) [PMID 25416956]; KRTAP10-9 (BioGRID) [PMID 25416956]; MBD5 (BioGRID) [PMID 36180891]; MBD6 (BioGRID) [PMID 36180891]; MCM2 (BioGRID) [PMID 25963833]; NRAS (BioGRID) [PMID 30639242]; TRIM54 (BioGRID) [PMID 31391242]; VCAM1 (IntAct/BioGRID) [PMID 19738201, 22623428]; ZDHHC17 (BioGRID) [PMID 24705354].
HBG1 is affected by heme (IntAct) [PMID 881729, 6683087, 7543751, 11159543, 14681455, 19740759].
HBG1 is in a complex with HBA1 (IntAct) [PMID 881729, 14681455, 19740759]; HBA2 (IntAct) [PMID 881729, 14681455, 19740759]; HBZ (IntAct) [PMID 6683087, 7543751, 11159543, 14681455, 19740759].